# Abnormal Inguinal Fat Pad Morphology MP:0005336

Organism: Mus musculus
Source: Enrichr library MGI Mammalian Phenotype Level 4 2024
Set type: genes associated with a phenotype
Resource: http://www.informatics.jax.org/

Genes (13):
Cebpa, Sirt1, Pparg, Prdx5, Zeb1, Lmna, Pitpna, Pcsk1, Plin3, Fmo5, Retsat, Adipoq, Lipa
